Organism: Mus musculus
Source: Enrichr library MGI Mammalian Phenotype Level 4 2024
Set type: genes associated with a phenotype
Resource: http://www.informatics.jax.org/

Genes (102):
- Apaf1 (apoptotic peptidase activating factor 1)
- Apc2 (APC regulator of WNT signaling pathway 2)
- Arfgef1 (ARF guanine nucleotide exchange factor 1)
- Arhgap1 (Rho GTPase activating protein 1)
- Astn1 (astrotactin 1)
- Atp6v0a1 (ATPase, H+ transporting, lysosomal V0 subunit A1)
- Atp7a (ATPase, copper transporting, alpha polypeptide)
- B3gnt2 (UDP-GlcNAc:betaGal beta-1,3-N-acetylglucosaminyltransferase 2)
- Bbs1 (Bardet-Biedl syndrome 1)
- Bcl2l1 (BCL2-like 1)
- Bdnf (brain derived neurotrophic factor)
- Braf (B-Raf proto-oncogene, serine/threonine kinase)
- Btg1 (BTG anti-proliferation factor 1)
- Caprin1 (cell cycle associated protein 1)
- Cdk5rap2 (CDK5 regulatory subunit associated protein 2)
- Cep55 (centrosomal protein 55)
- Cers1 (ceramide synthase 1)
- CHRFAM7A
- Clp1 (CLP1, cleavage and polyadenylation factor I subunit)
- Copb2 (COPI coat complex subunit beta 2)
- Coq9 (coenzyme Q9)
- Cx3cr1 (C-X3-C motif chemokine receptor 1)
- Cit (citron)
- Dnmt1 (DNA methyltransferase 1)
- Dusp1 (dual specificity phosphatase 1)
- Dync1h1 (dynein cytoplasmic 1 heavy chain 1)
- Efhd1 (EF hand domain containing 1)
- Elavl4 (ELAV like RNA binding protein 4)
- Eml1 (echinoderm microtubule associated protein like 1)
- Epm2a (epilepsy, progressive myoclonic epilepsy, type 2 gene alpha)
- Erbb3 (erb-b2 receptor tyrosine kinase 3)
- G3bp1 (G3BP stress granule assembly factor 1)
- Gfra3 (glial cell line derived neurotrophic factor family receptor alpha 3)
- Gpx1 (glutathione peroxidase 1)
- Gstm1 (glutathione S-transferase, mu 1)
- Hax1 (HCLS1 associated X-1)
- Igf1 (insulin-like growth factor 1)
- Il34 (interleukin 34)
- Immt (inner membrane protein, mitochondrial)
- Insm1 (insulinoma-associated 1)
- Kdm2a (lysine (K)-specific demethylase 2A)
- Kidins220 (kinase D-interacting substrate 220)
- Kif20b (kinesin family member 20B)
- Kras (Kras proto-oncogene, GTPase)
- Lancl1 (LanC (bacterial lantibiotic synthetase component C)-like 1)
- Lbr (lamin B receptor)
- Lig4 (ligase IV, DNA, ATP-dependent)
- Marveld1 (MARVEL (membrane-associating) domain containing 1)
- Mast1 (microtubule associated serine/threonine kinase 1)
- Mboat7 (membrane bound O-acyltransferase domain containing 7)
- Mcph1 (microcephaly, primary autosomal recessive 1)
- MIR124-1
- MIR124-1HG
- Mir592 (microRNA 592)
- Mks1 (MKS transition zone complex subunit 1)
- Mocs2 (molybdenum cofactor synthesis 2)
- MORC2
- Nova1 (NOVA alternative splicing regulator 1)
- Nr4a3 (nuclear receptor subfamily 4, group A, member 3)
- Ntrk1 (neurotrophic tyrosine kinase, receptor, type 1)
- Oxr1 (oxidation resistance 1)
- Pafah1b1 (platelet-activating factor acetylhydrolase, isoform 1b, subunit 1)
- Pink1 (PTEN induced putative kinase 1)
- Pitx3 (paired-like homeodomain transcription factor 3)
- Plp2 (proteolipid protein 2)
- Polb (polymerase (DNA directed), beta)
- Ppil1 (peptidylprolyl isomerase (cyclophilin)-like 1)
- Ppt2 (palmitoyl-protein thioesterase 2)
- Prdm12 (PR domain containing 12)
- Prkn (parkin RBR E3 ubiquitin protein ligase)
- Prnp (prion protein)
- Pycr2 (pyrroline-5-carboxylate reductase family, member 2)
- Rb1 (RB transcriptional corepressor 1)
- Rbl2 (RB transcriptional corepressor like 2)
- Rel (Rel proto-oncogene, NFKB subunit)
- Rela (Rela proto-oncogene, NFKB subunit)
- Ret (ret proto-oncogene)
- Rps7 (ribosomal protein S7)
- S1pr1 (sphingosine-1-phosphate receptor 1)
- Sarm1 (sterile alpha and HEAT/Armadillo motif containing 1)
- Six1 (sine oculis-related homeobox 1)
- Slc18a1 (solute carrier family 18 (vesicular monoamine), member 1)
- Sox11 (SRY (sex determining region Y)-box 11)
- Sp9 (trans-acting transcription factor 9)
- Sumf1 (sulfatase modifying factor 1)
- Syngap1 (synaptic Ras GTPase activating protein 1 homolog (rat))
- Tal1 (T cell acute lymphocytic leukemia 1)
- TP53BP2
- Trp73 (transformation related protein 73)
- Tuba1a (tubulin, alpha 1A)
- Tubb2b (tubulin, beta 2B class IIB)
- Tubb4a (tubulin, beta 4A class IVA)
- Usp14 (ubiquitin specific peptidase 14)
- Vegfa (vascular endothelial growth factor A)
- Washc4 (WASH complex subunit 4)
- Xrcc2 (X-ray repair complementing 2)
- Xrcc4 (X-ray repair complementing 4)
- Xrcc5 (X-ray repair complementing 5)
- Xrcc6 (X-ray repair cross complementing 6)
- Zbtb18 (zinc finger and BTB domain containing 18)
- Zdhhc13 (zinc finger, DHHC domain containing 13)
- Zdhhc17 (zinc finger, DHHC domain containing 17)

Gene list: Increased Neuron Apoptosis MP:0003203
